Organism: Rattus norvegicus
Source: Gene Ontology annotations
Aspect: biological process
Evidence codes: IMP mutant phenotype; ISO sequence orthology; ISS sequence or structural similarity

Genes annotated directly (2):
- Ednrb (endothelin receptor type B): involved in, IMP PMID:16123229
- Ptges (prostaglandin E synthase): involved in, ISS; ISO

Further genes annotated to more specific terms (10):
Ccl5 Ccr5 Cnr1 Il1b Pla2g4a Ptger3 Ptgs2 Tnf Tnfrsf11a Tnfsf11

GO term: regulation of fever generation
Any process that modulates the rate or extent of fever generation.
Identifier: GO:0031620
Synonyms: regulation of pyrexia
Parent terms: is a regulation of acute inflammatory response; is a regulation of heat generation
Regulates: regulates fever generation
Child terms with annotated genes: positive regulation of fever generation (10)
